PMC5731705-pone.0189664.s004.xlsx-DN Vs control-GO 0007155
Homo sapiens, Enrichr library Rummagene signatures

Study: PMC5731705
Set type: gene sets mined from supplementary tables of open-access papers
Resource: https://rummagene.com/

Labelled down (105):
- ABI3BP (ABI family member 3 binding protein)
- ACVRL1 (activin A receptor like type 1)
- ALCAM (activated leukocyte cell adhesion molecule)
- ANGPT1 (angiopoietin 1)
- ANTXR1 (ANTXR cell adhesion molecule 1)
- APBB1IP (amyloid beta precursor protein binding family B member 1 interacting protein)
- APOD (apolipoprotein D)
- BMP2 (bone morphogenetic protein 2)
- BOC (BOC cell adhesion associated, oncogene regulated)
- CCL2 (C-C motif chemokine ligand 2)
- CCN2 (cellular communication network factor 2)
- CCN4 (cellular communication network factor 4)
- CCNB2 (cyclin B2)
- CDC42EP1 (CDC42 effector protein 1)
- CNTNAP1 (contactin associated protein 1)
- COL14A1 (collagen type XIV alpha 1 chain)
- COL15A1 (collagen type XV alpha 1 chain)
- COL5A3 (collagen type V alpha 3 chain)
- COL7A1 (collagen type VII alpha 1 chain)
- COL8A2 (collagen type VIII alpha 2 chain)
- COMP (cartilage oligomeric matrix protein)
- CYP1B1 (cytochrome P450 family 1 subfamily B member 1)
- CYP26B1 (cytochrome P450 family 26 subfamily B member 1)
- DDR1 (discoidin domain receptor tyrosine kinase 1)
- DPP4 (dipeptidyl peptidase 4)
- DPT (dermatopontin)
- EFNB1 (ephrin B1)
- EGR1 (early growth response 1)
- EPB41L1 (erythrocyte membrane protein band 4.1 like 1)
- EPDR1 (ependymin related 1)
- FAP (fibroblast activation protein alpha)
- FAT1 (FAT atypical cadherin 1)
- FOXP1 (forkhead box P1)
- FZD4 (frizzled class receptor 4)
- GBP1 (guanylate binding protein 1)
- GBP2 (guanylate binding protein 2)
- GBP3 (guanylate binding protein 3)
- GPM6B (glycoprotein M6B)
- GPNMB (glycoprotein nmb)
- HSPB1 (heat shock protein family B (small) member 1)
- ID1 (inhibitor of DNA binding 1)
- IGFBP2 (insulin like growth factor binding protein 2)
- IL1B (interleukin 1 beta)
- IL1RN (interleukin 1 receptor antagonist)
- IL4R (interleukin 4 receptor)
- IL7R (interleukin 7 receptor)
- ISLR (immunoglobulin superfamily containing leucine rich repeat)
- ITGA2 (integrin subunit alpha 2)
- ITGA3 (integrin subunit alpha 3)
- ITGA6 (integrin subunit alpha 6)
- JCAD (junctional cadherin 5 associated)
- KANK1 (KN motif and ankyrin repeat domains 1)
- KIF14 (kinesin family member 14)
- KIT (KIT proto-oncogene, receptor tyrosine kinase)
- LAMB3 (laminin subunit beta 3)
- LDB1 (LIM domain binding 1)
- LPXN (leupaxin)
- MAFB (MAF bZIP transcription factor B)
- MFAP4 (microfibril associated protein 4)
- MFGE8 (milk fat globule EGF and factor V/VIII domain containing)
- MMP14 (matrix metallopeptidase 14)
- MYL9 (myosin light chain 9)
- NCAM1 (neural cell adhesion molecule 1)
- NEDD9 (neural precursor cell expressed, developmentally down-regulated 9)
- NINJ1 (ninjurin 1)
- NOTCH3 (notch receptor 3)
- NRP2 (neuropilin 2)
- NTN1 (netrin 1)
- NUAK1 (NUAK family kinase 1)
- PCDH10 (protocadherin 10)
- PCDH18 (protocadherin 18)
- PLEKHA2 (pleckstrin homology domain containing A2)
- PLXNB3 (plexin B3)
- PLXNC1 (plexin C1)
- PPL (periplakin)
- PRDM1 (PR/SET domain 1)
- PTN (pleiotrophin)
- RAC2 (Rac family small GTPase 2)
- RGCC (regulator of cell cycle)
- RHOB (ras homolog family member B)
- RND3 (Rho family GTPase 3)
- RPL34 (ribosomal protein L34)
- RPS26 (ribosomal protein S26)
- RPS26P11 (ribosomal protein S26 pseudogene 11)
- RSAD2 (radical S-adenosyl methionine domain containing 2)
- SATB1 (SATB homeobox 1)
- SEMA5A (semaphorin 5A)
- SFRP1 (secreted frizzled related protein 1)
- SNED1 (sushi, nidogen and EGF like domains 1)
- SOX4 (SRY-box transcription factor 4)
- SPOCK1 (SPARC (osteonectin), cwcv and kazal like domains proteoglycan 1)
- SPON1 (spondin 1)
- SPON2 (spondin 2)
- STX3 (syntaxin 3)
- TGM2 (transglutaminase 2)
- THBS4 (thrombospondin 4)
- TNFAIP6 (TNF alpha induced protein 6)
- TNFRSF21 (TNF receptor superfamily member 21)
- TNIP1 (TNFAIP3 interacting protein 1)
- TNXA (tenascin XA (pseudogene))
- TNXB (tenascin XB)
- TYRO3 (TYRO3 protein tyrosine kinase)
- VEGFC (vascular endothelial growth factor C)
- VIT (vitrin)
- WNT5A (Wnt family member 5A)
